Compound: Eragidomide
Species: Homo sapiens
Database: Probes & Drugs

Targets (5):
- CRBN (cereblon): biochemical pActivity 6.08
- CYP2C19 (cytochrome P450 family 2 subfamily C member 19): biochemical pActivity 5.82
- DDB1 (damage specific DNA binding protein 1): biochemical pActivity 6.08
- GSPT1 (G1 to S phase transition 1): cellular pActivity 7.27
- KCNH2 (potassium voltage-gated channel subfamily H member 2): biochemical pActivity 5.28
